# Human rhinovirus A28 1D (VP1)

Organism: Homo sapiens
Source: Enrichr library Virus-Host PPI P-HIPSTer 2020
Set type: human proteins that interact, or are predicted to interact, with a virus or viral protein
Resource: http://phipster.org/

Genes (28):
- ATM (ATM serine/threonine kinase)
- BAG3 (BAG cochaperone 3)
- BRCA1 (BRCA1 DNA repair associated)
- CD8A (CD8 subunit alpha)
- CSNK2A1 (casein kinase 2 alpha 1)
- EP300 (EP300 lysine acetyltransferase)
- EZR (ezrin)
- FASLG (Fas ligand)
- FN1 (fibronectin 1)
- GRB2 (growth factor receptor bound protein 2)
- ICAM1 (intercellular adhesion molecule 1)
- LILRB1 (leukocyte immunoglobulin like receptor B1)
- LILRB2 (leukocyte immunoglobulin like receptor B2)
- NPM1 (nucleophosmin 1)
- PFAS (phosphoribosylformylglycinamidine synthase)
- SFN (stratifin)
- SRC (SRC proto-oncogene, non-receptor tyrosine kinase)
- SRPK2 (SRSF protein kinase 2)
- STAT1 (signal transducer and activator of transcription 1)
- STAT3 (signal transducer and activator of transcription 3)
- VARS1 (valyl-tRNA synthetase 1)
- VCAM1 (vascular cell adhesion molecule 1)
- YWHAB (tyrosine 3-monooxygenase/tryptophan 5-monooxygenase activation protein beta)
- YWHAE (tyrosine 3-monooxygenase/tryptophan 5-monooxygenase activation protein epsilon)
- YWHAG (tyrosine 3-monooxygenase/tryptophan 5-monooxygenase activation protein gamma)
- YWHAH (tyrosine 3-monooxygenase/tryptophan 5-monooxygenase activation protein eta)
- YWHAQ (tyrosine 3-monooxygenase/tryptophan 5-monooxygenase activation protein theta)
- YWHAZ (tyrosine 3-monooxygenase/tryptophan 5-monooxygenase activation protein zeta)
